Transcription factor: POU5F2 (POU domain class 5, transcription factor 2)
Species: Homo sapiens
Database: ChEA3 tissue library, innate immunity
Content: genes co-expressed with the factor in samples of this tissue

Co-expressed genes (300):
ZNF813, RP11-391L3.5, HSFY1, SUSD5, KLHL31, RP3-370M22.8, RP11-793H4.1, USP17L7, USP17L23, RPL7AP2, AC005776.1, RP11-193H5.8, RPEL1, RPEP4, ACTG1P22, EVX2, RP11-1212A22.7, AC002519.6, RP11-60E8.3, RP11-98D18.7, RP11-645C24.6, DEFB135, H1-9P, CTD-2036J7.1, RP11-147L13.7,
HMGB1P9, RP11-342M3.2, MT1P3, AC074338.4, AKR1B10P2, RP3-399J4.4, ZNF807P, CTD-3233P19.8, AC098831.4, OACYLP, RP11-67P15.1, AC002075.4, RP11-763B22.7, RPS4XP9, PFN1P3, SHISA8, BRI3BPP1, RP11-190C22.1, RP11-420K14.6, PCDHGA7, EIF3LP2, SGCA, TACR1, AC108938.5, HMCN2,
JMJD7-PLA2G4B, RP11-111F5.2, IFNWP2, RPL23AP3, RP11-295B17.6, RP11-539G18.1, DHFR2, CTD-3145H4.1, IGHV3-53, BMS1P16, PLGLB2, RPL12P29, ITPRID1, UGT1A7, ABCB11, ZNF75D, PNLIPP1, MESP1, DAAM2, SDR16C6P, SLC4A9, TNPO1P1, ELMOD3, SELE, FBXL4,
TEKT3, FGF22, TRIM60P18, P2RX5, SPAAR, C1orf210, ZNF587P1, INSC, NPM1P34, USP26, TMSB10P1, FBXO40, AKAP19, USP17L2, ULK4P2, RP11-311P8.2, ZNF454, GRM7, FTLP6, RPL21P39, AGBL1, FRMPD3, GPR18, UGT2B7, FAM163A,
ABHD12B, RP11-680E19.1, RP11-318G8.2, RPL21P33, AC009487.6, BARX2, RP11-687F6.4, RPL21P122, RPL5P3, RPL23AP2, ZFP37, KATNB1, TMPRSS11BNL, PLGLB1, SLC35C1, RP11-219A15.1, ZNF662, NTN5, TSSK3, DUX4L37, CCDC141, CCDC73, CTCFL, LMNTD1, SCML4,
RPL7AP30, CD79B, PFN1P2, ERMARD, RPS11P5, RP11-367G18.2, IGHV1-24, RP5-1000K24.2, ST6GAL1, AP1G2, EDRF1, ASMT, SULT1E1, SLC25A26, RP11-177B4.1, DENND6A, SLC22A9, TAS2R4, RPL9P7, TMEM154, CTSE, RPL7P44, AC009967.3, CFAP299, NR2C1,
TEX35, CROCCP2, BP-21201H5.1, CCDC192, RP11-34P1.1, RP11-1305N21.3, PDK2, RAD9B, ZNF430, AC063976.7, HTR3B, YBX1P10, TMEM239, ATP5MGL, RP11-692N5.2, RP11-889L3.1, IGHG1, RP4-635E18.9, MIA2, EEF1A1P3, SMARCAL1, ADGRD2, CLLU1, RSPH10B, PAEP,
WNK4, ASB4, LYPD6B, TOE1, RHOXF2, AC013474.4, TMEM210, CCDC81, RP13-93L13.2, PRMT8, TTC27, RPL10P3, ZNF468, DCDC1, SLC26A8, CPB1, KLK7, SACK1C, RSPH10B2, RP3-393P12.1, NUGGC, TMEM40, MOG, DUX4L50, DPH6,
RP11-351I24.3, TSSK2, AC006386.1, AC012005.1, KCNJ16, DYNC1I1, CLDN10, B3GLCT, TPTE2P2, RP11-927P21.7, COL20A1, IMPG2, AL049794.1, RP11-455G16.1, RPL21P7, PTPRB, CDKL1, LINC00674, RP11-313J2.1, EFHC2, RP11-566K19.12, CELA3B, KIAA1755, FTLP10, AC019109.1,
MRLN, VWA7, PDILT, PFN1P8, RFT1, SPTB, RPL18AP15, SIPA1L3, AC004980.9, CHMP4C, RP5-1063M23.3, PARGP1, DYNAP, CASQ2, DOCK8-AS1, SLC41A3, SLC30A10, RP1L1, RP11-927P21.5, POU5F1B, RP11-15G8.1, RP11-382D8.5, SPATA3, SPATA6L, AP4B1,
C10orf67, IGFL4, PALS2, DMGDH, CYP2B6, TLCD4, SLC1A1, RP11-848G14.2, C1orf167, SYT12, BRAT1, WDSUB1, SEC14L3, CCDC198, FBXL20, LURAP1, ANKRD62, SSPN, LINC02898, KLC3, GP2, TRBJ2-7, HERC2P4, TPD52L1, ANKRD20A19P,
TRAPPC2, SLCO1A2, ADRA1A, SYNE4, RP11-849H4.2, IGHVII-23-1, HYKK, ZNF969P, WDR97, DNAJC28, IGKC, SEC14L5, CYP17A1, AC107081.1, CYP4F8, AKR7L, EYS, C3orf86P, TNFRSF13C, TECRL, BEND7, ODAPH, PROCA1, CTD-2206N4.4, C4BPB
